vacuolar acidification
Mus musculus, Gene Ontology annotations

Any process that reduces the pH of the vacuole, corresponding to an increase in hydrogen ion concentration.

Identifier: GO:0007035
Parent terms: is a intracellular pH reduction
Child terms with annotated genes: lysosomal lumen acidification (17)
Aspect: biological process
Evidence codes: IBA biological aspect of ancestor; IMP mutant phenotype; TAS traceable author statement

Genes annotated directly (3):
- Slc11a1 (solute carrier family 11 (proton-coupled divalent metal ion transporters), member 1): acts upstream of or within, IMP PMID:11067873; IMP PMID:18984740; IMP PMID:9670047
- Atp6v0c (ATPase, H+ transporting, lysosomal V0 subunit C): acts upstream of or within, TAS PMID:11441017
- Clic4 (chloride intracellular channel 4): acts upstream of or within, IMP PMID:19197003

Genes annotated directly: involved in, IBA (9):
- Atp6v0a4 (ATPase, H+ transporting, lysosomal V0 subunit A4)
- Atp6v1d (ATPase, H+ transporting, lysosomal V1 subunit D)
- Atp6v0d2 (ATPase, H+ transporting, lysosomal V0 subunit D2)
- Atp6v0a2 (ATPase, H+ transporting, lysosomal V0 subunit A2)
- Vma22 (vacuolar ATPase assembly factor VMA22)
- Atp6v0a1 (ATPase, H+ transporting, lysosomal V0 subunit A1)
- Atp6v1b1 (ATPase, H+ transporting, lysosomal V1 subunit B1)
- Atp6v0d1 (ATPase, H+ transporting, lysosomal V0 subunit D1)
- Atp6v1b2 (ATPase, H+ transporting, lysosomal V1 subunit B2)

Further genes annotated to more specific terms (15):
- Atp6ap2 (ATPase, H+ transporting, lysosomal accessory protein 2)
- Atp6v1h (ATPase, H+ transporting, lysosomal V1 subunit H)
- Cln3 (CLN3 lysosomal/endosomal transmembrane protein, battenin)
- Cln5 (ceroid-lipofuscinosis, neuronal 5)
- Cln6 (ceroid-lipofuscinosis, neuronal 6)
- Creg1 (cellular repressor of E1A-stimulated genes 1)
- Grn (granulin)
- Lamp1 (lysosomal-associated membrane protein 1)
- Lamp2 (lysosomal-associated membrane protein 2)
- Ppt1 (palmitoyl-protein thioesterase 1)
- Snapin (SNAP-associated protein)
- Tmem106b (transmembrane protein 106B)
- Tmem9 (transmembrane protein 9)
- Vma12 (vacuolar ATPase assembly factor VMA12)
- Vma21 (VMA21 vacuolar H+-ATPase homolog (S. cerevisiae))
